Organism: Homo sapiens
Source: GTRD 20.06 (part 8 of 9)
Method: at least one ChIP-seq meta-cluster of the factor in the promoter, -1000 to +100 bp from the transcription start site

Bound genes, continued:
SMYD3, EMC3, AL121944.1, FCHSD2, ENSG00000260806, SRI, C19orf84, WDR36, ENSG00000272068, RPL7AP50, HMGN3-AS1, NELFCD, AMPD2, TUBBP11, KIAA0040, DHX34, CUL4A, RNU6-790P, TMTC3, E2F4, FBLN7, MSI2, MKNK2, TTC22, RGN,
AHSP, CLEC2L, SFTPD, ENSG00000280159, AC137579.1, UQCC4, FBXO46, CCNI, ENSG00000255007, FLCN, SNCB, FRG1CP, CMAHP, ENSG00000230156, SNORD37, AC019185.2, LRRC8B, MIR3150BHG, TFAP4, DISP3, APOA4, AC004771.4, MTRF1L, KIF2A, ENSG00000226744,
RNU6ATAC32P, AP000439.3, SHQ1, NANOGP6, TMED10, PCDHB1-AS1, IPO5, KCP, MRPS35, TPP1, SGK3, AP002433.1, FCRL1, CDC14B, ENSG00000245750, YWHAQ, ENSG00000270321, CFAP298-TCP10L, LOC124900557, OR1I1, AC079414.3, DNAJA1P4, TBX2, CCL3, MAF1,
LRRC77P, VASP, NEK1, NCOA4, ENSG00000270313, UNC5B, FBLN5, GBA1, AL591684.1, PXN-AS1, RABGEF1, ACAA2, STIM1, NFS1, ZNF775-AS1, AC008686.1, UGGT1, MFAP1, ADAMTS2, SNORD104, ENSG00000224459, PES1, SOX12, MIR2113HG, ASPM,
PDE2A-AS1, MADD-AS1, ENSG00000259235, ENSG00000224367, AC110285.6, LTBR, GLI2, AC009053.2, CPEB4, ENSG00000253477, ENSG00000232354, PGM1, GIHCG, ENSG00000215237, PRADC1, AL354892.1, FUS, ENSG00000278898, SLFN13, AC020658.3, AL353803.4, ME3, GH2, ENSG00000172014, RRS1-DT,
KCTD7, MAB21L4, GLDC, CSTB, CASP4, RPL36A-HNRNPH2, AC027290.1, SLC5A1, PDPR, SLC29A3, KRT18, AC022154.1, AC020656.1, IBTK, TSPEAR-AS1, DACT3-AS1, C2-AS1, ENSG00000256159, OSBPL11, PPCDC, WIPI2, ENSG00000258539, MIR665, CYP1B1-AS1, TENM3,
TRAPPC6A, PPP2CA, FRG1, ENSG00000179038, ENSG00000250309, CCER1, TTC23, ENSG00000274562, BEND5, ABCD4, BBS12, OOSP1P1, ENSG00000221184, LYZ, UGT2B7, NGEF, SEMA6D, AC009139.2, MEF2C, AC026461.3, DUSP15, MIR5591, AC008608.2, AL117348.1, DYNC1LI2-DT,
STPG1, ENSG00000280229, LINC03235, GPN2, RNU12, ENSG00000218749, NELL2, FTLP8, ENSG00000241932, TLE3, MIR3141, C2orf78, HNRNPDL, MYRFL, PLLP, COQ9, LY9, LINC02884, STEAP4, NEU4, ENSG00000279836, USP40, HAUS1, ATP13A4, GPR62,
FKBP10, E2F7, NECTIN4, DYNC1LI2, ENSG00000234261, ENSG00000252139, ENSG00000267779, SEPSECS, AKAP9, PIM1, AL157884.2, DENND6A-DT, NBPF15, PIP4P1, AASDH, CLPX, C9orf72, ENSG00000233929, HSF2BP, RNF128, USP24, KAT2A, RFX2-AS1, WDR76, ADCK5,
LOC124904613, LOC105370941, ZNF341-AS1, LINC02274, ENSG00000271741, STK25, TOLLIP, MOB4, ANKRD18B, DNAJB1, MACROD1, FKBP2, TF, ENSG00000261071, LINC01494, ENSG00000186854, NUP214, PAF1, MR1, ENSG00000267383, ENSG00000237352, ZFP62, MPIG6B, RBM27, OTOP2,
ENSG00000257680, GPRC5A, LOC105375297, RNF141, BNIPL, CDH3, PYDC1, HIVEP1, ENSG00000255583, ENSG00000248708, AC116366.1, LOC100289518, C11orf97, RPS15A, APOLD1, GRINA, GABRP, THSD1, AL137856.1, NEURL1B, NXPH3, ENSG00000267417, AC022726.1, TRIM11, INTS9,
RNU6-174P, CELSR1, CEP112, NAA10, ENSG00000227141, LOC101929408, AC018716.1, AC023115.1, CSMD3, DLG1, APOE, AFF4-DT, MARCHF1, AC098614.1, AC005280.1, HDHD2, BICDL1, AP001099.1, RFX4, PUM2, ENSG00000248275, SLC25A45, KCNC4, TRIM34, EMID1,
RN7SL824P, PCSK1, MAFK, CHST3, FGFR1OP2, MGAT2, AP003049.2, MYO1C, LOC102724684, CTDSP1, ENSG00000260924, RGMB, MIR4289, MIR620, SCNN1D, AL355073.2, WARS2, LOC124900322, SLC44A4, RNF40, NOD1, STON1, CEMIP, TRAPPC14, ENSG00000272762,
GDI1, PPP4R4, ARRB1, REV1, NFATC2, LINC02609, AUNIP, ENSG00000227623, TMEM151A, HBZP1, AC073575.2, ITPRID1, CXCL14, ENSG00000235237, RNF130, OR4K2, RP9, ENSG00000231547, THRA, ZNF888, ZSWIM7, ENSG00000266973, ENSG00000280255, MT-TL1, C10orf55,
PEX13, PSMB5, GHRH, ZNF395, AL021707.4, H3P36, AL391262.1, PXN, HBS1L, ZNF497, TP53I11, PPP3CA, FLNA, ACTB, CARD11, AC134775.1, ANKRD13D, HSP90AB7P, ST6GAL1, AL390860.1, PLEKHB1, RGS7, DDHD1, LRG1, MAGI1-AS1,
AP001469.3, VEGFA, ZNF624, ENSG00000250091, AC020891.2, AC087239.1, LINC01348, SYT3, LINC00933, IRF8, ENSG00000245910, TOMM5, FBXO6, PELI1, MIR2276, SPATA1, ABRAXAS1, H2AC7, PLOD3, RNU6-500P, GMEB1, SP8, SET, SYNJ2BP, ENSG00000159239,
CELSR2, LOC100422671, MRPL35, TYW5, TMPRSS11A, ZNF554, TAFAZZIN, ATG4D, RNF4, LOC124901508, ENSG00000237021, TM2D3, C10orf88B, GTF2IRD1, ENSG00000223546, ENSG00000237065, SLC2A3, APOA2, RINT1, SLC60A2-DT, CNPPD1, SERPINF2, PKD1L2, ASS1, MIR1183,
ENSG00000267002, ENSG00000278446, KCNK2, HCN3, ENSG00000263809, ZBED8L, IGLV2-33, AC090970.2, AXIN1, LOC105375268, ENSG00000124224, USP34-DT, ARHGAP1, KRTAP5-AS1, ENSG00000278982, POLE2, ZNF573, SCGB1D5P, ENSG00000271526, TMEM131, NKAIN2, ZNF709, MIR1302-4, PCNX1, AP003419.2,
ENSG00000248587, POM121C, YY1, MYRIP, UBE2S, TCN1, EMB, RPL31, KRTAP19-4, THBS4-AS1, PCTP, CGREF1, RPL7AP73, PTPN13, LINC00616, RNU7-22P, BMF, RN7SL222P, NOVA1, LCOR, LOC124900314, NRIP1, TRIM58, AC138811.1, ENSG00000213228,
SNRNP27, AL162591.2, GDNF, CCNL1, PKN1, MAST4, AP3M2, FDXACB1, AC090340.1, ABCA7, SELENOH, CFAP263, LINC02139, GGT7, MT-TW, LOXL2-AS1, TGDS, SLC35A5, ENSG00000279137, CTSA, PDCD1LG2, TMEM161B, ENSG00000221406, SLC39A6, LOC124904242,
TMEM100, ENSG00000280530, AC019209.3, ENSG00000280270, CRYAB, ALKBH6, AC021860.1, LGALS1, CREBZF, LGALS8-AS1, LINC02202, ZNF521, AC068533.3, TMEM202, RPL22L1, TAPT1, MKRN1, ARFIP1, DPY19L1, TUSC2, AL356488.2, CYP26B1, ENSG00000282682, GSTCD, AC084864.1,
PARPBP, HNRNPD, COMMD5, AC090680.1, H2AC9P, C12orf75, CHST15, C9orf40, ARX, TMUB2, ENSG00000254512, ENSG00000279035, ENSG00000220937, RNU6-565P, AL008719.1, ENSG00000242097, HTR4, LOC124900204, GFI1B, AC068196.1, APOL3, MROH1, ENSG00000245156, ZSCAN30, YOD1,
SARM1, ENSG00000228962, ZNF528-AS1, MTERF3, METTL2B, STAG2, HMGXB3, NOVA1-DT, AC242426.3, ROMO1, AC002310.2, LINC01299, ZFP2, ENSG00000276670, AREG, ENSG00000218226, LINC02733, LOC101930100, HOMER3, ADGRG6, AP001453.1, C10orf90, CALCP, DDI2, SPTAN1,
ANGPTL8, Z93930.3, METTL15, HSBP1L1, CIB1, TRIM7, BTNL2, TRPC7, TMEM60, CRB1, ENSG00000146521, GNAI2, SMG1, CYLD-AS1, AC068898.1, ENSG00000280151, DDX18, SLC35B4, WDR70, FAR1, ZC3H15, EIF2AK1, LRRD1, GH1, Z94721.1,
LINC00654, AL139286.2, SMARCAL1, SNAP23, NDST1, ELAC2, ZNF211, ENSG00000111780, MIR548X2, ZNF775, AC092071.1, ZNF407-AS1, AL109811.4, SNX10-AS1, ADAM28, LINC02321, RBM14, SULT1A2, PRMT5, ENSG00000240695, GAA, C3orf36, ENSG00000253991, RN7SL444P, ITGAE,
DOCK7-DT, HNRNPA3P11, APOBEC3B, EPC1-AS1, NEMP2, SYNGR3, TAS2R41, TVP23B, UNC5B-AS1, OPLAH, CILP, FLJ38576, AC005785.1, SGPP1, AP005131.2, LINC01728, MIR1293, ENSG00000266997, AL138995.1, PRLR, UTF1, MIR320A, KLF13, ENSG00000246982, SLC67A1-AS,
YTHDC1, WASHC2FP, LINC01460, CTXN1, MTRES1, LOC105375875, AL732437.1, ZNHIT3, ZNF785, AC068987.2, RUBCNL, SPACA3, ENSG00000279347, C8G, GNA11, ENSG00000248652, MOSMO, LOC101927993, RB1-DT, ENSG00000257094, SLC45A4, IGLV4-60, RNU1-73P, CCDC87, ENSG00000232504,
ENSG00000279753, ENSG00000248807, FAM3C, TTC41P, RPL24P6, SCMH1, ENSG00000238166, PTH1R, FUNDC1, PRRX2-AS1, ENSG00000269019, ZNF300, FAM219A, MYO5A, PKNOX2-AS1, BRWD1, DTNBP1, TAF1, ZNF473-AS1, DOCK9, PDE5A, TRMT112, AC104389.5, ENSG00000256769, CETN3,
ENSG00000273750, SLC4A7, GRB14, VPS35L, OR10A4, DAP3, AC008655.1, C14orf119, CSPG5, DPH3, ENSG00000235408, PNPLA7, DIP2C-AS1, LOC105377198, PHOSPHO2, AC006026.3, PEX11B, ZXDC, RPL23AP94, PUS3, CEP295, ENSG00000283229, FBXO25, GNG4, KCNJ12,
SUPT5H, OASL, HHIPL2, DDX39A, LINC03227, DIS3L2, CFAP299, ENSG00000166984, ZNF8, KRT36, CFAP97P1, COL1A1, ENSG00000232355, ENSG00000236347, CCL4L2, ENSG00000278077, ZNF222, GNB1, TASOR2, PUSL1, DPY19L4, ENSG00000276141, GTF2I, ZC4H2, RASSF3-AS1,
RASSF5, CDCA3, AL050320.1, ZMIZ1-AS1, IL17RD, MIR5003, ABR, ENSG00000272081, RNU6ATAC6P, BDNF-AS, DDX3X, BMP6, HLA-A, RARB, SRBD1, PMF1, IFNGR1, ENSG00000279135, TOMM22, AC004233.1, ENSG00000264058, PWWP3B, UGT2B11, DCLRE1B, AL392046.1,
AL031848.1, ENSG00000254594, RNF213, ENSG00000267174, PPP1R42, FARP1, WWOX, IGF2BP1, LINC01283, ARHGEF17, AC117465.1, FOLR2, ZMYM6, DNAJC18, SPCS1, DENND3, ARMH1, FKTN-AS1, BAZ1A, RLF, SETP11, CSRNP1, ENSG00000273009, LINC01333, NFE2L1-DT,
ADM2, IKZF2, LDLRAD4, LHB, ENSG00000251550, TMEM43, BPIFB1, ACBD5, OSR2, IFT56, SHPK, PKLR, ARPIN, PARVB, PARD3, HSH2D, STXBP5-AS1, LINC02901, LSP1, LINC02035, ENSG00000271784, ORC2, SELENOS, MPPE1, ENSG00000267280,
DNM1, ENSG00000213148, RAB32, ZNF517, AC024267.6, REXO5, RANBP10, AL355112.1, AL031056.1, ENSG00000197536, ANGPTL2, SLC38A11, ENSG00000237540, AAMDC, ENSG00000168746, EDN3, ANKRD22, TRBV25-1, PKP4, MIR1180, COA6-AS1, TMEM134, MT-TL2, AC106028.4, ADSL,
LOC101928093, AC079801.1, ENSG00000225216, CEACAM16-AS1, CLGN, ZNF17, TMEM135, ENSG00000259375, ENSG00000230572, MIR4727, ENSG00000231684, TMEM229B, ARHGEF2-AS2, AC096536.2, TRAPPC9, ACKR1, ENSG00000145075, GUSBP5, OCSTAMP, GPR146, ARHGAP11B-DT, MIR570, HS3ST3B1, LOC124900535, DUT-AS1,
ENSG00000280004, RGS12, PROX1-AS1, RNY4P27, RFX8, CLK3, FCRL4, SYNCRIP, RAP1B, ZNF317, ENSG00000243705, PACSIN1, FYN, SALRNA3, ENSG00000231566, CYCSP23, AC027808.2, ZNF525, MMUT, ENSG00000225969, RNA5SP117, SLC45A2, GPR39, IFI16, ERCC4,
MSANTD2-AS1, MED22, UTP3, TEAD1, C9orf78, MAFF, SYCE2, MIF4GD, ABLIM2, BHLHE23, RPS15, VAMP5, JMJD1C-AS1, APOBEC3D, SERPINA10, MBOAT4, SORBS1, CRMP1, AFAP1L1, LMO4, INAVA, INTS13, TMEM41B, CNR1, ENSG00000225401,
RPL10AP4, DOK6, GTF3C3, RASIP1, PFKFB4, AL008635.1, ZNF613, ZNF552, CEP57L1, LINC02391, ERBIN, ITGA9-AS1, ENSG00000260430, AP001160.3, HYPK, RFX3, AC092756.1, CPA5, TWSG1-DT, FHDC1, STK32B, HMGXB4, MIR200C, SLC25A38, NUP50-DT,
ANKZF1, OSTM1, FKTN, EIF4EBP2, ENSG00000177738, AL359706.1, NDUFB8P2, SH2D2A, PLIN3, LOC124900449, ANKS1A, LOC105374041, SP2, ZCCHC2, DIP2B, POU2AF2, ZNF136, PDE1B, PTP4A3, FHIP2B, GYPE, R3HDM2, ENSG00000251604, NSUN7, RNU6-1105P,
ENSG00000233246, PVR, RN7SKP151, MAPKAPK2, DMXL2, AL645924.1, STXBP1, AL592301.1, ENSG00000248993, AC008073.1, ZNF430, LIAT1, LINC02824, GPATCH1, MARCHF9, LOC124902828, CSDC2, NEMP2-DT, ENSG00000226856, RNU6-199P, PNISR, ENSG00000251435, MIR3936HG, DTX3, AZIN2,
RICTOR, SEMA3B, AC017104.1, PPM1J, CITED1, CHST12, ENSG00000240429, RPIA, LOC124900193, KCNMB4, ZNF529, ENSG00000226944, LOC105376314, AC132938.2, C1orf53, ENSG00000268279, ENSG00000274823, MTPAP, SRGAP2, ADCYAP1, LOC100506474, INTS11, PFDN2, ENSG00000259609, AC002480.4,
ENSG00000267121, AGRN, NDUFB11, ENSG00000235214, TNRC6A, MIR4659B, BOD1, ENSG00000229530, TESC, LINC01011, FAM162B, GALNT4, TUBAP14, RPS21, IFITM3, LOC400622, VPS18, LINC01259, PABPN1, RN7SKP222, ZNF772, ENSG00000105793, MMRN1, ENSG00000254268, ARSK,
ENSG00000231294, TOB1-AS1, ENSG00000205534, SOCS3, MRPS33, MRPL15, RNU6-61P, ANAPC7, ENSG00000242285, NUDCD1, CXXC1P1, N4BP2L1, PDIA6, ARHGAP21, AC010105.1, STT3A-AS1, NTPCR, SLPI, ENSG00000253186, ENSG00000213383, ENSG00000256748, MCCC1, HIST1H3C, MTF1, MXRA7,
FXYD6-FXYD2, MSI1, COMMD1, LINC00868, MT-ND6, AC080075.1, CYP1B1, AC002310.4, HPX, HOXA3, SEMA3E, PID1, ENSG00000249679, AL157400.3, UROS, AMN, TRBV15, DOCK5, TRBV8-1, RNU6-2, MED8, ENSG00000248840, ENSG00000258790, MFAP2, ENSG00000249852,
RNU6-105P, AP000757.2, ENSG00000273299, AC125611.3, ENSG00000279142, LRIG1, AC117473.1, AL031733.2, GGCTP1, PXDC1, PSMC5, GPHRA, LRP1, LAMTOR1, CDC34, ACAP3, AC091887.1, AC004069.1, PGPEP1, LINC01482, LSM8, RN7SL334P, POLR1B, EEF1E1, CD276,
CDS1, AC124276.1, CAMK2N1, ELOA3D, DPH3P2, ENSG00000269307, HSDL2, ZZZ3, DNAJA1, OR51B5, AGO3, ENSG00000262619, UNC5A, ZDHHC8BP, AC092140.1, ANKRD36, HIVEP2, LYPD3, CPEB3, CAMK1D, CEP120, TRCR1, ZNF710, MARCO, ENSG00000235189,
ARC, UPF3A, OSCP1, MIR6074, MMAB, NDUFAF8, KRT13, ENSG00000233797, ENSG00000229550, GPR82, ERLIN1, AC092117.1, ENSG00000229999, EFCAB14-AS1, MBD6, ZNF556, EPHA1-AS1, AC003087.1, UBE3D, ZDHHC1P1, ENSG00000268869, ENSG00000279625, ENSG00000231881, DMD, AP000755.2,
ENSG00000277757, SNORA49, ENSG00000257113, ASCC2, BDNF, USP42, SOX21-AS1, RNU6-172P, RN7SL51P, AC111170.2, MIR125B1, RN7SL337P, ITGB7, CST13P, CASD1, AQP8, TRPV6, ENSG00000232098, LINC01985, ARIH2OS, JADE2, RAP2C, GLI1, IGHD4-4, RNU6-1224P,
HIPK4, RNU6-1059P, NBN, ENSG00000266933, AC005100.1, PLA2G4C, DST, PEX26, TARS2, CHMP7, LOC124902062, IL10, RFESD, AC111194.1, IL10RA, RNA5SP477, CXXC5, VKORC1L1, DGKH, RPL32, CBX4, CMTM4, NOXRED1, ACD, ZNF141,
P2RX6, ACSBG1, IQANK1, BICRA-AS2, IPO9-AS1, RN7SKP59, FO704657.1, ZRANB3, RFC4, CTXN2, RNY1P10, SLC9B1, AC111170.1, AL049597.2, ITGA5, FGF2, SMIM7, ENSG00000174680, LOC105376892, AC092069.1, LINC01169, STX18-AS1, AC092849.2, EVA1C, MIR6766,
ENSG00000223734, RN7SL363P, RNU6-360P, AC103952.1, ENSG00000274605, SLC50A1, TAOK1, ENSG00000231369, TMEM207, HM13, DNM3, NTSR1, CST9LP2, TLX3, ITPR1-DT, RHAG, CCDC78, RILP, LINC02882, IQCN, ENSG00000258752, LINC02392, SNORA50C, PGLYRP1, FZD4,
AC009955.3, RER1, PPP1R10, CTTNBP2, RB1, HSCB, MEIOB, NKD2, BCDIN3D-AS1, FBXL22, AC010163.1, RGS4, UTP4, CTNNBIP1-AS1, PDE4D-AS1, ERO1A, FAM86FP, AC005632.3, FKBP14, ZNF343, ENSG00000282413, DAZAP1, CRTC3-AS1, LRRC70, AC004542.2,
AC087623.3, IGFBP4, PIK3CDP1, SPN, ENSG00000232518, PTOV1, HSF1, G3BP2, AL035078.2, ZMYND11, AL033381.2, GHITM, MN1, SNX21, HACD3, ACTR6, MIR4662B, ENSG00000225194, TMEM150C, AC026585.1, TRIM31, RUVBL1-AS1, SNORA44, ENSG00000283000, LOC105371062,
LNC-LBCS, RNU6-1034P, DIMT1, MIPOL1, ZC3H12C, WDR75, RHOH, ZNF212, ZNF319, RNU6-339P, ECSIT, APOC3, AC084871.1, NFIA-AS1, FBXW2, SLC8A1, ENSG00000280050, AC068987.3, RIMOC1, ENSG00000279650, STARD4, PRTG, LINC01251, WBP2, ENSG00000214189,
TOP1MT, LINC01569, AP003119.1, RPRD1B, ARFGEF1, HABP2, PRKCB, SLC35A1, GNG10, DNAAF4, PATJ, PRMT6, ENSG00000275585, BCRP2, TXNDC12-AS1, STAU2, NR2F2, ELOVL2-AS1, ESRP1, SS18L2P2, ENSG00000226386, ENSG00000229766, INSL6, RNA5SP95, ENSG00000256514,
MIR4511, RNU6-437P, RIGI, ENSG00000244196, GCC1, SPINT2, ZNF398, ENSG00000260342, SLC25A23, AL050331.2, NRSN2-AS1, SPAG17, ENSG00000258971, CRAT, AC147067.2, MROCKI, MGAT4D, LMCD1, RASSF1, CNTRL, ENSG00000274269, SDHA, ENSG00000259307, EPDR1, ENSG00000279453,
ENSG00000237797, ENSG00000256377, AC091059.1, PHACTR3, RNA5SP55, KRT75, MACF1, ROR1, IDUA, AC006116.9, OSTCP1, PPOX, UBL7, TUBB8, UQCRC2, BLOC1S4, DVL1, TNNC2, ENSG00000227968, PBXIP1, GTF3A, TMED3, ZBTB37, CEP76, COL4A2,
AKNA, CENPO, MSN, ADH7, MIR4674, FAM53B, ZNRF3-AS1, CAVIN2, EXOSC7, ZNF587B, METTL3, TCAIM, NGFR, TIRAP, AP000697.1, AC011466.1, PPP6C, SLC26A2, GABRA1, LOC107985688, ARHGAP33, ENSG00000196096, CDH13, PPP2R3A, PRM2,
ENSG00000268858, CD163L1, PLAC9, AC100814.1, FLJ46284, FBN1, URI1, PARP15, AC048341.2, ABCA2, LINC00685, KCNMB1, KRT18P65, LINC01635, TLR6, ENSG00000260899, TMEM121B, KCNJ5, FNDC3A, RGS20, IPO8, KNCN, LRRCC1, TRPM1, ENSG00000244676,
IGHV7-27, ENSG00000263870, YJU2, DPH6-DT, FRMD5, HYAL3, ENSG00000188002, ENSG00000280104, VSIG10L, TWIST2, LOC105369167, ENSG00000259753, EIF2D, RNASEH1-DT, RNU6-1110P, AC007285.2, DOC2A, PXT1, ZNF83, ERF, AK8, B4GALT1-AS1, AC114956.1, RIPK2, VSIG2,
SERINC5, RPL7AP26, KREMEN2, CMAS, ENSG00000233437, PARP2, EIF4G3, VILL, MGAT3-AS1, ODF1, RAB43, RPS6KA3, KRT27, RNA5SP385, SIPA1, MYO19, KIFBP, ENSG00000268614, LACTBL1, NMNAT3, MYBBP1A, ZNF618, AVPR1B, MIR4531, TRIM3,
LOC124900433, AP003774.1, ST6GALNAC3, ENSG00000230910, INPP5D, KCNH6, HHATL, BMP8A, RBM12, ZNF789, LINC02271, CIP2A, APOM, ENSG00000276309, SLK, ENSG00000253819, MIR4259, MIR5692C2, URAHP, EXOSC5, PNRC2, PDZRN4, SIGLEC16, ANKRD34C-AS1, ENSG00000223478,
ENSG00000281613, PLCXD2, LOC112267969, LOC105377203, VIRMA, ENSG00000232849, MIR3147, RAMP2-AS1, ENSG00000283208, ENSG00000254680, PGM3, RAB20, LTK, RPL26, NUDT15, SPPL2A, ENSG00000232823, ENSG00000226253, TMEM144, ENSG00000233902, ENSG00000226822, ENSG00000279789, MIR610, U2SURP, ENSG00000251571,
AUP1, ZER1, FREM1, FNBP1, AC009087.1, FYCO1, CTSB, SPIRE1, MED17, NR2E1, AL137060.3, MIR4422HG, YPEL5, AC091096.1, MIR181B2, TXLNGY, ZNF569, CLP1, GBE1, MPZL2, ENSG00000268061, ENSG00000249650, TRIM26, IL17D, ENSG00000215388,
COQ10B, HPN-AS1, LINC01778, LAMTOR4, STMN3, SLC25A46, ENSG00000251431, RPS13P8, ENSG00000252190, MIDEAS-AS1, ENSG00000237073, AC103591.3, PGLS, C6orf89, IRF2BP2, ENSG00000250387, TMEM234, SUSD4, C1orf105, TRIM25, CCL4, CAMKK1, ENSG00000260249, RNU7-38P, ACACB,
GUCA1C, TEX264, ENSG00000259826, RPS8, LINC00200, RAB39B, ENSG00000283430, RASA1, ENSG00000276538, FAM114A2, METTL25B, CFAP300, L3MBTL2, RASSF8-AS1, HGSNAT, AP2M1, TVP23A, YIF1B, POLQ, CRIPTO, METTL5, HPS4, KPNA2, ZC3H6, MTHFD1,
ENSG00000238231, EEF1DP2, FAM131B-AS2, AMOT, RRM2B, ICAM4, ABL1, ENSG00000229559, NLGN2, PRKAA1, STOM, SMC3, RNA5SP242, ENSG00000226243, LIFR, SOX1-OT, RPL5P24, PKNOX2, TNFAIP2, ENSG00000271253, MRPL1, MKRN3, ENSG00000252850, LOC102723971, RBM26-AS1,
ENSG00000253266, SMYD2, CCDC86, CCDC92, LINC01743, DPM2, ENSG00000235354, RPGRIP1, ANKHD1, SLC15A3, POMT2, PTPRO, AL139241.1, AL627171.1, AK3, ARHGEF12, HCN1, LINC01116, PRC1, PDIA5, RPL21P87, DNAJB5-DT, TRBV27, CCNT2, ENSG00000230450,
TMEM255A, ENSG00000273712, LACTB2-AS1, CASP14, ENSG00000264630, ASRGL1, ATP5MF-PTCD1, PRDM15, CDC42SE2, MTCO3P12, ENSG00000258380, GFOD2, MALT1, ENSG00000229282, ENSG00000257954, CR2, PGBD4, GNL3, TPRX1, ENSG00000250140, BOLL, SPATS2, ADAP2, PRDX2, ENSG00000268267,
COX7A2L, MIR3650, UBA3, OTUD5, KC877392.1, NME4, VPS16, BCL11A, DDX25, LOC124901449, CUL3, CFAP54, HYKK, AC114730.1, ENSG00000279908, NTRK2, S1PR4, LINC01258, HAUS4, BAG5, ENSG00000258666, AC092354.2, TMOD1, SNORD93, FGF17,
CYB5R3, EMC8, ZNF264, LOC105369885, LOC646870, H3C9P, LOC105377329, ZNF609, UTP25, IFITM1, NUP107, ENSG00000263300, GPR4, ENSG00000283162, PPP1R1A, AL590385.1, ENSG00000256681, ELOVL4, ENSG00000258072, AL162412.1, HNRNPU, FAM149B1, NAP1L3, NEU1, TMCO6,
ENSG00000256372, GCSH, LOC107984643, ENSG00000283393, EXOC6B, ZMAT4, GLG1, NRGN, CISD2, B4GALNT1, NELFE, SLC41A2, ENSG00000120709, TXLNA, MIR4662A, ADHFE1, CEP131, LIM2, C13orf46, AL359182.1, IGSF8, AARD, KIF14, GNAT3, ENSG00000231770,
VPS33B-DT, RPS10P5, NRAS, GAB1, AC021188.1, ZBED6, POLD3, ENSG00000253618, MANEA-DT, RNF145, MIR3934, ENSG00000225098, ITGB1, USP44, PGAP2, DNMT3B, MIR34B, TSACC, CD79B, UBAC2-AS1, ETS1, AP3B2, ENSG00000236200, SLC30A6-DT, LOC107985789,
NACAP5, ATXN10, H3P11, DNAJC11, ENSG00000270798, ZNF445, OR2T8, DCXR, PAICS, LINC02310, AL161772.1, ZFYVE19, BIK, TBC1D30, MSRB3, LINC00910, CFAP47, AL137802.2, AL353708.3, ENSG00000186448, CCN2, CYP20A1, TSPOAP1, CDC25B, LINC01664,
C5, ENSG00000230313, ENSG00000224647, MIR3154, FAM86HP, SLC67A2, HFM1, KCNB2, FHL3, MDGA2, PUS7L, GNA12, ENSG00000213264, PRORSD1P, DDX49, TRPM4, ENSG00000234789, CDK6, SLC39A11, ATP2A1, RCE1, LOC124900375, AC106729.1, FNDC1, RIOX1,
RPS4XP1, ENSG00000235151, AC068058.1, LOC100996660, OVGP1, MIR4320, MCTP1, ENSG00000224510, F11R, AC092265.1, TRPM3, ENSG00000261437, AC087277.1, SNORD2, APLF, MED1, C1QL1, DHRS7B, RPUSD1, AC004257.1, AC002128.1, AC111182.1, LIAS, AC073869.5, COQ3,
ENSG00000226507, ENSG00000239969, LOC105370047, ASL, DENND1A, SCCPDH, PPIAP46, AC032019.1, ZBTB35, MIR449C, TUBA1A, S100A6, VTI1B, CD300LG, TASL, PLEKHA5, ENSG00000224078, AL031432.3, TP53I3, HMGA2-AS1, C3orf38, CBARP, GPBAR1, AL357673.2, ENSG00000227397,
OR3D1P, RPL17P36, TNFSF15, TINF2, A4GALT, SLC25A34, SHROOM1, RPL36P11, ENSG00000226652, CTNNAL1, ZBTB45, C1orf54, ENSG00000266202, EVA1A-AS, RNU6-1101P, TRAPPC2L, CRIP1P3, ZNF69, POU1F1, COQ7-DT, ERFE, MCU, TBCD, SESTD1, ENSG00000228340,
CCN5, LINC01654, PRR14, AMBRA1, AC016738.1, RN7SL688P, SNORD19C, LMBR1, POU3F1, STAT6, VMA12, ENSG00000272679, EP400P1, FKRP, ARL11, CRYZL2P-SEC16B, ENSG00000279744, RBM47, GPR183, ZNRF2, S100A7P1, HDHD5, MAML1, RBM4B, PCSK2,
VPS11, PTGR3, LINC01445, SMPDL3B, TLCD3B, EXOC3L4, AC133065.1, PTPN12, ENSG00000259349, RNA5SP194, ERGIC3, MT-TD, CCDC28A, DGAT2-DT, ZNF883, ENSG00000278334, ENSG00000246263, ENSG00000235594, ZWILCH, AC012645.4, CTSF, SLC22A7, ENSG00000259827, AL136301.1, TMEM221,
TBL3, EIF2S1, DNMT1, ERLIN2, MAPRE3, VAMP4, ZNF431, RNU6-318P, LYRM4, NNT, ENSG00000256591, SLC19A2, FER1L6-AS2, OCLN, ATP6AP1, AC025442.1, ZNF276, DHRS4L1, AC009248.2, FADS3, GTF2H3, GPC5-AS1, SLC18A2-AS1, STIM1-AS1, ENSG00000277013,
VANGL1, AMZ2, ABCC6P2, MIR3678, AC067750.1, PSME4, ENSG00000236278, LINC01802, RNU2-17P, COP1, AC091849.2, PLXDC1, FAM222A, COMT, SRP14-DT, TEN1-CDK3, OGT, DNPEP-AS1, MITF, LRRC34, ENSG00000235677, DCDC1, LOC100422188, KLHL12, ADAMTS17,
ENSG00000273129, RABL2A, AC022858.1, SLMAP, ZFHX4, LHX4, ENSG00000270859, CCDC85B, CRIM1-DT, ETFDH, DDX60L, PPP5C, RNU4-37P, ENSG00000267348, PPP1R3E, SFXN4, SCHIP1, DLC1, FAM88B, ZNF341, ZMYND12, CAPN5, MGAT5B, TMEM14A, ENSG00000267905,
RPL41P2, RNY3P11, C1D, UQCC1, ENSG00000234136, RUSF1-DT, OAF, ENSG00000240759, PTPRN, OSGEPL1-AS1, PON2, AC040904.1, EDC3, SH3KBP1, ITGA6, SEPTIN7P2, AC022098.2, AC005041.3, FTSJ1, PANK4, ZNF225, SHLD3, NDRG1, RHBG, MANCR,
KRTAP20-4, HHIP, ENSG00000206828, ENSG00000271576, LIME1, MIR7977, EDRF1, AKT1S1, ENSG00000270728, ODF2, MSRB2, ENSG00000266929, RFK, ANGEL2, YWHAEP7, ENSG00000251682, RRAGC, ENSG00000267678, MBD3L1, ENSG00000238344, EPO, FBXW11, ENG, ENSG00000228044, KIF21A,
IGHVIII-13-1, KCNN4, RNU6-681P, ENSG00000279396, RN7SKP293, LINC00539, ORMDL2, SRP19, ENSG00000277708, AC012409.1, RFX5, PPME1, POLR2I, DRC10, TADA2B, USP6NL-AS1, PLEKHB2, CDC23, FAM177B, OR6V1, TLR5, SNURF, ENSG00000279014, NEUROG3, AL158832.1,
CBR3, UQCC5, CPZ, APC, LOC124902108, ANKS4B, KCNAB2, NAA38, ATP6AP1-DT, DDAH1, LRRC41, NRXN1-DT, CIAO2A, ADH5, TBC1D5, ARSJ, AHNAK, NT5E, FAM81B, TRPM2, ENSG00000258711, PIR, ZNF770, AL355297.3, TAMM41,
MCTP2, RNU6-1223P, GPR137B, LOC284788, KIF1A, ENSG00000271150, PTGS2, CYP51A1-AS1, LARP6, TGM2, ARHGAP18, FGD1, LPCAT4, STAG1, SEC31A, SLC35B1, CCDC33, ENSG00000243961, MIR3975, FRA10AC1, F12, OTOA, AL121583.1, FAF1, ENSG00000227813,
RNF139-DT, CNIH3, TTLL7, STAM, C1QBP, NKAIN4, TM4SF5, NT5M, RNU6-1190P, UGDH, AL139384.2, HSPB1, KPNB1-DT, KLF14, BCS1L, IGLV3-6, CCS, RAB35-AS1, TRIB1, TSPYL1, CHCHD2, DYRK3-AS1, MT-TV, Z82214.1, COMMD3-BMI1,
GK5, ENSG00000231210, MIR196A2, CHP2, KCTD16, TTC14-DT, ENSG00000257668, AC139887.3, ENSG00000249593, TRGJ1, IGF2BP2, NALT1, ISOC1, CAMSAP1, RGS9BP, RCC1L, SEC23A, DDHD2, SDF2, RNU7-73P, RPL26P26, ENSG00000237107, ALKBH4, AC010325.2, ENSG00000237842,
RCC2, INPPL1, MPRIP, ENSG00000260927, NOM1, AL355803.1, HUWE1, C8orf82, ENSG00000255730, RASSF8, PROM1, DENND2D, AC007950.2, HESX1, CLEC4M, DMWD, LINC01988, ESF1, RNU6-513P, HDIP1, PIAS4, ENSG00000263620, ENSG00000233117, C1orf74, FOXN2,
AL391988.1, ACE, TRMT61B, ARHGEF15, ADH6, PGM5P2, PLA1A, TFAP2B, THEM4, AC008280.3, REEP5, JRK, SNORD18A, AC092316.1, ENSG00000272259, ELOF1, PFKP-DT, ENSG00000236591, EPHA10, NXPH1, NKIRAS2, CTBP1, MED6, PAIP1, RN7SKP62,
SNORA33, GLYCTK, NXPE1, CCL15, ENSG00000259404, MIR5093, EML2, KLHL21, TDRD10, PNMA8B, ENSG00000267314, LOC100505774, RNU6-41P, ARAF, AC233992.3, RN7SL615P, ENSG00000240412, RNU6-643P, ENSG00000226042, RPP38-DT, EID3, SALL4, C2orf69, SUSD5, RIDA,
RPS6KA4, RNF187, NEK7, P2RX5-TAX1BP3, FGF12, PPT2, ENSG00000261575, ZBTB26, UGDH-AS1, ENSG00000279584, ENSG00000215447, HEXIM2-AS2, PICALM, ENSG00000267084, LHFPL7, ENSG00000280014, ENSG00000064489, LOC124902178, DDX54, CD180, EFNA5, GLTC1, VSTM5, ABCB4, AC092794.1,
AP1G1, ENSG00000243721, CHD9NB, ADK, ZNF292, ENSG00000238246, MT-TK, AL157392.3, MORC3, GET4, LINC02955, AC127521.1, ENSG00000258465, SYT14, NBPF25P, ENSG00000226604, LINC01607, AC115618.1, LOC124900305, MT-TE, C5orf34, ENSG00000236408, RPL21, AC005523.1, ENSG00000227634,
PRKD3, ENSG00000251015, RNF185, PDK4, SEPTIN7-DT, LINC00051, MAX, TASP1, ZFP69B, LINC00635, ADGRL4, RAD23B, DRC9, DPH5, RIN1, DDX11, CPS1, CYP39A1, GRIFIN, COX8CP1, GALNT3, ENSG00000257718, FAM120A, EIF4EBP3, ENSG00000279401,
MIR345, ENSG00000227427, AC093503.2, PLPBP, ITK, KRT5, ROCK1P1, NUDT3, HIF1AN, LUC7L2, RNA5SP268, LEFTY2, ARHGEF26, NDUFS2, RPS20P25, PDLIM7, ENSG00000249773, IQSEC1, ZNF749, ENSG00000235159, ENSG00000225675, AC005837.4, LOC124907725, TSPYL4, FUT2,
PDE8B, DSP, SSNA1, DLL1, OSBPL1A, AC077690.1, TMEM238, ENSG00000250573, CHCHD4, ENSG00000258529, ZSCAN23, SAMSN1-AS1, RPL12P8, ENSG00000232793, GMDS, BCL2, RNU4-25P, ENSG00000256843, TRIM9, PRAG1, AF106564.1, ENSG00000271938, ZNF57, ENSG00000223401, TMEM176B,
FAM111A, SRCAP, AOAH, TMEM177, OTOG, ENSG00000235181, TXNDC15, GGT1, AC096920.1, SLC60A2, DGAT1, ENSG00000275908, CCDC125, AP003064.1, EML4, AC007216.2, LINC01730, ENSG00000201533, NADSYN1, AFM, CYB561D2, PLD1, WHRN, ENSG00000197670, PLEKHG3,
AL023581.1, NIP7, AC063976.1, KIF16B, TGFB2, RIMS3, ENSG00000249876, CFAP119, MARCHF4, ALDH2, CDKN3, CYP11A1, LINGO1, ENSG00000254034, UCHL3, DHRS11, SLC35F5, GPAT3, ENSG00000282199, DDX20, NRSN2, EGF, MRPS25, ATG9A, LOC101927588,
ESRRG, SELENOV, GGA3, RUNX3, TPI1P2, ENSG00000236814, KDM1B, CRPPA-AS1, AC099788.1, KLC2, LINC01535, CFL1P8, AC097641.2, MOB3A, CYB5D2, TMCO1, FBN3, LMO7, TWNK, RPLP0, KRT224P, BLOC1S1, SCRN2, ENSG00000268849, RNU7-124P,
LINC02028, EOLA2-DT, ENSG00000261485, TMPRSS13, SLCO2A1, NCMAP, TRPT1, ENSG00000257169, HNRNPA1P49, DNAJB5, CCDC42, AC092567.1, C19orf44, RNU6-466P, MLLT11, ENSG00000276431, RF02164, SNORD34, RANBP3, AC008764.6, KANK1-AS1, S1PR1, POPDC3, ENSG00000166848, RRBP1,
LRRN4, AL162274.1, AL512380.2, GP9, TRAPPC6B, AXDND1, BRPF1, LRRC47, AMZ1, TMEM164, FAM86B1, MYL12B, TXLNB, P2RY13, LINC01210, ZEB2, ABCC2, ZSCAN1, ALAD, AC064807.3, SLC25A27, SMARCAD1, PARAIL, PWWP3A, RPS10P1,
ENSG00000237494, ICAM2, SPRY3, RAPGEF1, NOTCH4, LINC01968, GARRE1, TNC, MRPL24, RPS3AP28, LINC01391, LINC00639, ZNF836, IMPA1, PSME1, KASH5, PLEKHA2, ETFBKMT, RHOD, MDK, ADGRA3P1, ENSG00000231703, SGCD, CAMTA2, ARL5B,
FBRSL1, UHMK1, RNU7-105P, ENSG00000260682, LPAR5, SIX1, MIR4458HG, AC015912.3, AQP7, ENSG00000256148, TSPAN32, RN7SL736P, LINC00343, AC022634.2, ZNF90, HNRNPL, NBEAL2, KLF1, CGB2, GPR162, MIR3188, UQCRQ, MBOAT1, NDUFA11, CYP27C1,
PBX1, CAMP, FUBP3, LINC01145, EPB41L5, ENSG00000270896, MIR7-3, TXNDC12, ANKRD50, MIR7850, ACAT1, NRAV, NQO2, ORAI2, PRKACA, HS3ST5, ENSG00000255535, TNFRSF1B, ENSG00000237956, ECI2, LOC105376429, CACNA1G-AS1, ENSG00000272057, RNU7-45P, LOC105375614,
MRPL40, INPP5F, ITGB3BP, LINC01962, MEAF6, QSOX2, TTC6, WNK1, MIR548C, ZC3H18, SPP1, AC121764.1, PELATON, ENSG00000258826, MKI67, AC004801.3, PLAUR, CNEP1R1, ELMOD3, ENSG00000281137, LRRFIP2, FEM1A, LNCSRLR, LOC105370969, S100A9,
LHX2-AS1, ENSG00000267140, JHY, KAT14, NR1H4, ENSG00000227014, NBPF26, CTU1, OSBPL6, FAM171B, DPY19L2P1, SOWAHCP5, TMCC3, IQSEC3, AL355075.3, TENM2, RPL9, FASLG, CIBAR2, MBD5, MIR4497, SENCR, MIR6089, MRAP, GAMT,
USP34, ASB1, LOC105375924, RPS2P57, HDAC2, LOC102724768, DDX52, BLTP2, NPC1, ENSG00000274798, TMEM220-AS1, ENSG00000249307, ENSG00000222744, ASAP3, CNTNAP1, PI4KB, AC073050.1, MRPL20-AS1, GRHL2-DT, SVEP1, CCL14, CHD9, ENSG00000205361, ENSG00000233438, RGS9,
WNT3, AL358472.4, SOCS4, WASF2, ENSG00000228782, AC025271.3, GCHFR, RNVU1-1, LOC105372295, LPO, USP19, HPDL, ENTPD5, VPS35, MANSC1, LBX2-AS1, ENSG00000246283, STK32A, TEX53, MAP4K3-DT, SQSTM1, RCOR3, ENSG00000223282, RBM27-POU4F3, ENSG00000278999,
CPT1C, PKN2-AS1, TMPO-AS1, ENSG00000225914, PRAME, ENSG00000250071, TMEM63B, C2, FNTA, UTP11, DPY30, ENSG00000272146, GALNT12, ENSG00000227946, SCUBE1, LOC283683, NARS2, LOC107985433, CPT2, MIR550B1, SLC7A5P1, ENSG00000235339, ADAMTS18, LRIG2-DT, AOC3

Factor: KDM1A (lysine demethylase 1A)
